# phosphoenolpyruvate carboxykinase (ATP) activity

Organism: Nakaseomyces glabratus CBS 138
Source: Gene Ontology annotations
Aspect: molecular function
Evidence codes: IEA electronic annotation

Catalysis of the reaction: ATP + oxaloacetate = ADP + CO2 + H+ + phosphoenolpyruvate.

Genes annotated directly (1):
- PCK1 (phosphoenolpyruvate carboxykinase PCK1): enables, IEA

Identifier: GO:0004612
Parent terms: is a phosphoenolpyruvate carboxykinase activity
